# hemangiopericytoma

Organism: Saccharomyces cerevisiae S288C
Source: Alliance of Genome Resources disease annotations
Evidence codes: IEA electronic annotation

A hemangiopericytic tumor that is a soft tissue sarcoma and originates in the pericytes in the walls of capillaries.

Associated genes (1):
- TEP1 (putative phosphatidylinositol-3,4,5-trisphosphate 3-phosphatase): marker via orthology, IEA based on PTEN (Hsa)

Identifier: DOID:264
Synonyms: haemangiopericytic meningioma; hemangiopericytomas
Parent terms: is a connective tissue cancer; is a hemangiopericytic tumor
